# TG(15:0/20:2n6/24:1(15Z))

Organism: Homo sapiens
Source: Harmonizome dataset HMDB Metabolites of Enzymes
Set type: metabolite
Association: protein-metabolite associations by manual literature curation
Measurement: association by literature curation

Genes (34):
- APOA1 (apolipoprotein A1)
- APOA4 (apolipoprotein A4)
- APOA5 (apolipoprotein A5)
- APOB (apolipoprotein B)
- APOC3 (apolipoprotein C3)
- APOE (apolipoprotein E)
- CD36 (CD36 molecule (CD36 blood group))
- CEL (carboxyl ester lipase)
- CES1 (carboxylesterase 1)
- CETP (cholesteryl ester transfer protein)
- CPT1A (carnitine palmitoyltransferase 1A)
- CPT1B (carnitine palmitoyltransferase 1B)
- CPT2 (carnitine palmitoyltransferase 2)
- DGAT1 (diacylglycerol O-acyltransferase 1)
- DGAT2 (diacylglycerol O-acyltransferase 2)
- LIPA (lipase A, lysosomal acid type)
- LIPC (lipase C, hepatic type)
- LIPE (lipase E, hormone sensitive type)
- LIPF (lipase F, gastric type)
- LIPG (lipase G, endothelial type)
- LPL (lipoprotein lipase)
- MGLL (monoglyceride lipase)
- MOGAT1 (monoacylglycerol O-acyltransferase 1)
- MOGAT2 (monoacylglycerol O-acyltransferase 2)
- MOGAT3 (monoacylglycerol O-acyltransferase 3)
- MTTP (microsomal triglyceride transfer protein)
- P4HB (prolyl 4-hydroxylase subunit beta)
- PLB1 (phospholipase B1)
- PNLIP (pancreatic lipase)
- PNLIPRP1 (pancreatic lipase related protein 1)
- PNLIPRP2 (pancreatic lipase related protein 2 (gene/pseudogene))
- PNPLA3 (patatin like domain 3, 1-acylglycerol-3-phosphate O-acyltransferase)
- PNPLA4 (patatin like domain 4, phospholipase and triacylglycerol lipase)
- SLC27A1 (solute carrier family 27 member 1)

Link: http://www.hmdb.ca/metabolites/HMDB43466
